PPAR-gamma messenger RNA (PPARG mRNA)
Therapeutic Target Database, literature-reported target

Gene: PPARG
Synonyms: Transcription factor PPAR gamma receptor (mRNA); Peroxisome proliferator-activated receptor gamma (mRNA); PPARgamma (mRNA); PPAR-gamma (mRNA); Nuclear receptor subfamily 1 group C member 3 (mRNA); NR1C3 (mRNA)
Class: mRNA target
Function: Once activated by a ligand, the nuclear receptor binds to DNA specific PPAR response elements (PPRE) and modulates the transcription of its target genes, such as acyl-CoA oxidase. It therefore controls the peroxisomal beta-oxidation pathway of fatty acids. Key regulator of adipocyte differentiation and glucose homeostasis. ARF6 acts as a key regulator of the tissue-specific adipocyte P2 (aP2) enhancer. Acts as a critical regulator of gut homeostasis by suppressing NF-kappa-B-mediated proinflammatory responses. Plays a role in the regulation of cardiovascular circadian rhythms by regulating the transcription of ARNTL/BMAL1 in the blood vessels. Nuclear receptor that binds peroxisome proliferators such as hypolipidemic drugs and fatty acids.

Drugs by highest clinical status
Phase 3: Bardoxolone methyl
Terminated: AD-5075 (agonist)
Investigative: (E)-9-nitrooctadec-9-enoic acid (inhibitor); tagitinin A (agonist); T0070907 (antagonist); GW1929 (agonist); (E)-9-Nitrohexadec-9-enoicAcid (inhibitor); (E)-10-nitrooctadec-9-enoic acid (inhibitor); SB-213068 (inhibitor); tirotundin (agonist); L-Tryptophan-L-aspartic acid (inhibitor); BRL-48482 (inhibitor); nTzDpa (agonist); COOH (agonist); ISIS 105990; ISIS 106008; CHLOROCYCLINONE A (inhibitor); ISIS 105987; L-Tryptophan-L-glutamine (inhibitor); PAT5A (agonist); GNF-PF-2893 (inhibitor); L-Tryptophan-L-asparagine (inhibitor); L-Tryptophan-L-2-aminoadipic acid (inhibitor); L-764406 (agonist); L-Tryptophan-L-arginine (inhibitor); ISIS 105989; [125I]SB-236636 (agonist); BADGE (agonist); (E)-5-Nitrooctadec-5-enoic Acid (inhibitor); CHLOROCYCLINONE C (inhibitor); CHLOROCYCLINONE B (inhibitor); GW0072 (agonist); [3H]GW2331 (agonist); CHLOROCYCLINONE D (inhibitor); (E)-10-Nitrohexadec-9-enoic Acid (inhibitor); L-Tryptophan-L-leucine (inhibitor); PD-068235 (inhibitor); Ploglitazone (inhibitor); (E)-6-Nitrooctadec-5-enoic Acid (inhibitor); AD-5061 (agonist); TZD18 (agonist); (9Z,12E)-12-nitrooctadeca-9,12-dienoic acid (inhibitor); reglitazar (agonist); DRF 2519 (agonist); (E)-12-Nitrooctadec-12-enoic Acid (inhibitor); (E)-13-Nitrooctadec-12-enoic Acid (inhibitor); GNF-PF-3037 (inhibitor); LY-465608 (agonist); 2-chloro-5-nitro-N-phenylbenzamide (inhibitor); L-796449 (inhibitor); L-165461 (inhibitor); L-783483 (agonist); LG100754 (agonist)
